Organism: Mus musculus
Source: Mouse Genome Informatics, Mammalian Phenotype annotations of single-gene genotypes

Genes whose perturbation gives this phenotype (3):
- Pgap4 (post-GPI attachment to proteins GalNAc transferase 4): Pgap4<em1Osbir>/Pgap4<em1Osbir> PMID:35151686
- Pax1 (paired box 1): Pax1<un-i>/Pax1<un-i> PMID:16093716; Pax1<tm1Neu>/Pax1<tm1Neu> PMID:9671740; Pax1<tm1Neu>/Pax1<+> PMID:9671740
- Cdx1 (caudal type homeobox 1): Cdx1<tm1Pgr>/Cdx1<tm1Pgr> PMID:14660544; Cdx1<tm1Lhn>/Cdx1<tm1Pgr> PMID:14660544

Further genes annotated to more specific terms (1):
- Nkx3-2 (NK3 homeobox 2)

Phenotype: abnormal ventral tubercle of atlas morphology
any structural anomaly of the conical ventral projection on the arch of the atlas
Identifier: MP:0004658
Parent terms: is a abnormal cervical atlas morphology
Child terms with annotated genes: absent ventral tubercle of atlas (1)
